Transcription factor: FOXD3 (forkhead box D3)
Species: Homo sapiens
Database: ChEA3 tissue library, breast
Content: genes co-expressed with the factor in samples of this tissue

Co-expressed genes (300):
SLC24A5, TYR, FRG2DP, DCT, RXRG, SLC5A4, COX7BP1, UGT2B26P, TYRP1, IGSF11, TUBB4A, PLP1, RP11-21I4.3, FXYD6P2, LLPAC-136A2.1, GPR143, RP11-218E15.1, CCN3, CBX3P7, RP11-72M10.2, HOXD13, IFNWP5, RP13-324D24.1, QPCT, AP000445.1,
LZTS1, PAGE2, HOXD12, ETV5, SPATS1, RP11-203P23.2, RP11-263F14.3, AF001550.9, CSTF2, UTP14A, MLANA, CHST10, ZBTB12, AC009274.6, TRIM48, C17orf100, PLOD3, KAT2B, AP000705.6, FAM81A, MYO5A, KLHDC3, PDXP, AIFM1, MITF,
GNPDA1, TRIM51, XRCC6, TWNK, UBL7, CENPO, OR52D1, SZRD1, ZC3HC1, FARSA, WDR46, RAD54L, CHCHD3, RPP25, TMEM177, EN2, IFNWP18, RPS10, CDK4, SLC25A5, MCM2, CDK5, SPATA25, LAGE3, CTAG2,
CERS1, MCM7, MAGEA1, TSSK5P, IRAK1, TRIM9, OR51B4, FKBPL, MRM3, OR51K1P, EXOSC5, PIMREG, AP1S1, TPX2, SCML2, MYBL2, CDCA5, C2orf69P2, NHP2, ENTR1, YWHAE, ADAM11, TIMCC, CAPN3, CTD-2228K2.1,
GJB1, RPIA, DIRAS1, APOBEC3B, SAE1, ELP5, NOC2L, ZNF697, ASF1B, MCM3, CIAO1, FOXM1, SNRPC, USP39, UNG, RNASEH2A, KIF4A, AHCY, PLK1, HASPIN, FEN1, LYSET, LMNB1, SNX30, TP53,
KIFC1, GPRIN1, PHF5A, MFSD12, SSR2, GET3, CDCA8, ST3GAL4, E2F1, PMEL, GUCD1, PPM1G, DPH2, AC087499.5, VBP1, TIMM8A, RCC1, CABLES1, ZNF174, MRPS2, VMA21, CDK2, MAZ, PARS2, RRP36,
FMC1-LUC7L2, RPS18, SMARCB1, AC087499.9, XPO5, ANXA5, SNX12, MRPL28, KEAP1, PFDN6, MAGEF1, BUD31, CDC7, BCHE, CCT7, AHSA1, PRKCSH, AC005105.2, KRTAP7-1, MTFP1, NCAPH, TOMM34, U2AF2, HSD17B10, RPA2,
PRPF8, MOAP1, PSRC1, KTI12, H2AZ1, HDAC1, HNRNPAB, SNRNP200, PBK, KRTAP19-1, RP11-46I1.2, ZBTB9, ZIC2, SPINDOC, MAPRE1, DDT, EBLN1, CD320, TCFL5, PABIR2, ADRM1, TMED1, DFFBP1, SF3B2, RINT1,
KIF2C, ALYREF, NCAPG2, STIP1, CPSF1P1, S100B, IMMT, RTL8A, KIF22, UCK1, RPS7, BYSL, HIRA, M6PR, PSMB7, URM1, CHCHD6, GAR1, POP7, GBA1, COPG2, CDKN2C, HMGN2, MSH2, RCC2,
EMD, CCT3, PUF60, ZCCHC18, TCF19, ISL2, RITA1, TUBG1, ARPC1A, PAGE2B, RFX5, AAMP, MASTL, POLE3, SNRNP40, CKS2, CDC25A, ZMYM3, DAXX, NOLC1, RP11-211N8.3, TUFM, TOPBP1, TOP1MT, MRPL34,
POLR3D, RPS2, INCENP, EPHA3, EIF5A, SUV39H1, HSPA9, BOD1, PHF23, ALX1, PFN1, COX8A, TYMS, PRELID1, SOWAHD, MSL3B, MRPS18A, POU3F2, KIF20A, CDCA2, PRPS1, CH17-140K24.5, STARD7, CCDC86, TMEM52,
MRPL37, CYC1, KCNJ4, PRC1, SCAMP3, TRAIP, ATP6V1B2, APEX2, PODXL2, ASPHD1, CENPA, GDF1, PURG, TGIF2, SF3B4, ADISSP, PTBP1, MYPOP, MCM4, VGF, HDHD5, NTN3, HNRNPA1P16, WDR5, ZNF511
